RQC-trigger complex
Candida albicans SC5314, Gene Ontology annotations

A ribosome disassembly complex which dissociates stalled ribsome subunits as part of the ribosome quality control pathway. RQT complex is composed of a RNA helicase-family protein yeast Rqt2 (human ASCC3), a ubiquitin-binding protein yeast Rqt3, (human ASCC2), and Rqt4 (human TRIP4). The human complex has an additional component protein ASCC1 and can act as a transcriptional coactivator by interacting with transcription factors such as NF-kappa B.

Identifier: GO:0180022
Synonyms: activating signal cointegrator 1 complex; ASC-1 complex; RQT complex
Parent terms: is a protein-containing complex
Aspect: cellular component
Evidence codes: IBA biological aspect of ancestor

Genes annotated directly (1):
- CAALFM_CR03330WA (uncharacterized protein): part of, IBA
